Bumetanide Action Pathway
Rattus norvegicus, SMPDB, Enrichment Map gene sets

Identifier: SMP0000088
Note: members projected from human orthologs

Genes (29):
- Atp1a1 (ATPase Na+/K+ transporting subunit alpha 1)
- Atp1a2 (ATPase Na+/K+ transporting subunit alpha 2)
- Atp1a3 (ATPase Na+/K+ transporting subunit alpha 3)
- Atp1a4 (ATPase Na+/K+ transporting subunit alpha 4)
- Atp1b1 (ATPase Na+/K+ transporting subunit beta 1)
- Atp1b2 (ATPase Na+/K+ transporting subunit beta 2)
- Atp1b3 (ATPase Na+/K+ transporting subunit beta 3)
- Clcnkb (chloride voltage-gated channel Kb)
- Fxyd2 (FXYD domain-containing ion transport regulator 2)
- Nr3c2 (nuclear receptor subfamily 3, group C, member 2)
- Scnn1a (sodium channel epithelial 1 subunit alpha)
- Scnn1b (sodium channel epithelial 1 subunit beta)
- Scnn1g (sodium channel epithelial 1 subunit gamma)
- Slc12a1 (solute carrier family 12 member 1)
- Slc12a3 (solute carrier family 12 member 3)
- Slc12a6 (solute carrier family 12, member 6)
- Slc14a2 (solute carrier family 14 member 2)
- Slc1a1 (solute carrier family 1 member 1)
- Slc22a2 (solute carrier family 22 member 2)
- Slc22a6 (solute carrier family 22 member 6)
- Slc38a4 (solute carrier family 38, member 4)
- Slc3a1 (solute carrier family 3 member 1)
- Slc3a2 (solute carrier family 3 member 2)
- Slc6a20a (solute carrier family 6 member 20a)
- Slc7a5 (solute carrier family 7 member 5)
- Slc7a6 (solute carrier family 7 member 6)
- Slc7a7 (solute carrier family 7 member 7)
- Slc7a8 (solute carrier family 7 member 8)
- Slc7a9 (solute carrier family 7 member 9)
